Organism: Homo sapiens
Source: HGNC gene groups

Zinc fingers BED-type (12):
ZBED1, ZBED11, ZBED2, ZBED3, ZBED4, GTF2IRD2, ZBED6, GTF2IRD2B, ZMYM6, ZBED5, ZBED8, SCAND3

THAP domain family (12):
THAP1, THAP6, THAP8, THAP4, THAP2, THAP9, THAP11, THAP3, THAP7, THAP5, THAP10, THAP12

Helix-turn-helix CENPB type domain family (13):
TIGD5 JRKL CENPBD1P CENPB POGK TIGD4 TIGD3 TIGD1 TIGD2 TIGD7 TIGD6 JRK POGZ

Helix-turn-helix motif Psq family (2):
LCOR, LCORL

FLYWCH family (2):
FLYWCH1, FLYWCH2

PiggyBac transposable element family (5):
- PGBD5 (piggyBac transposable element derived 5)
- PGBD3 (piggyBac transposable element derived 3)
- PGBD2 (piggyBac transposable element derived 2)
- PGBD1 (piggyBac transposable element derived 1)
- PGBD4 (piggyBac transposable element derived 4)

Harbinger transposase (2):
HARBI1, NAIF1

Mariner transposase (2):
- SETMAR (SET and mariner transposase domain methyltransferase)
- GVQW3 (GVQW motif containing 3)

RAG (2):
- RAG1 (recombination activating 1)
- RAG2 (recombination activating 2)

Gene group: DNA transposon derived genes
References: PMID:8643651.
Identifier: HGNC group 1415
Parent terms: subgroup of Transposable element derived genes
Child terms with annotated genes: Zinc fingers BED-type (ZBED) (12); THAP domain family (THAP) (12); Helix-turn-helix CENPB type domain family (13); Helix-turn-helix motif Psq family (2); FLYWCH family (2); PiggyBac transposable element derived family (PGBD) (5); Harbinger transposase derived genes (2); Mariner transposase derived genes (2); RAG transposon derived genes (2)
